MYOM2 (Homo sapiens): relations recorded in curated interaction databases

MYOM2 interacts with ACTN2 (IntAct/BioGRID) [PMID 23414517]; ANKRD1 (IntAct/BioGRID) [PMID 23414517]; ATXN1 (IntAct/BioGRID) [PMID 25959826]; AURKB (BioGRID) [PMID 31586073]; C1QTNF7 (BioGRID) [PMID 33961781]; CIT (BioGRID) [PMID 31586073]; CKM (HPRD) [PMID 12972258]; DYSF (IntAct/BioGRID) [PMID 23414517]; EHMT2 (IntAct/BioGRID) [PMID 24981860]; FMR1 (IntAct) [PMID 31413325]; HSPB2 (IntAct/BioGRID) [PMID 26465331]; JMJD1C (IntAct/BioGRID) [PMID 23414517]; LATS1 (BioGRID) [PMID 33961781]; MYBPC2 (IntAct/BioGRID) [PMID 23414517]; MYH7 (IntAct/BioGRID) [PMID 23414517]; MYH9 (HPRD) [PMID 9529381]; NEB (IntAct/BioGRID) [PMID 23414517]; PCNA (IntAct) [PMID 26030842]; RPS6 (IntAct/BioGRID) [PMID 23414517]; RSPH6A (BioGRID) [PMID 33961781]; RYR1 (IntAct/BioGRID) [PMID 23414517]; SEC31A (IntAct/BioGRID) [PMID 23414517]; TAF1 (IntAct/BioGRID) [PMID 23414517]; TERF2 (BioGRID) [PMID 20811636]; TNNT1 (IntAct/BioGRID) [PMID 23414517].
MYOM2 interacts with TSPAN33 (BioGRID) [PMID 33961781]; TTN (IntAct/BioGRID/HPRD) [PMID 7505783, 23414517].